TG(14:1(9Z)/20:4(8Z,11Z,14Z,17Z)/24:1(15Z))
Homo sapiens, Harmonizome dataset HMDB Metabolites of Enzymes

Link: http://www.hmdb.ca/metabolites/HMDB48306
Set type: metabolite
Association: protein-metabolite associations by manual literature curation
Measurement: association by literature curation

Genes (34):
P4HB CES1 APOB APOA5 LIPA CPT1A LIPG MOGAT2 DGAT1 SLC27A1 DGAT2 MOGAT3 APOA1 MOGAT1 PNLIPRP1 CD36 CPT1B APOC3 PNPLA3 CETP PNLIPRP2 LIPF LIPC LIPE APOE
APOA4 CEL LPL MGLL PNPLA4 MTTP PNLIP CPT2 PLB1
